caudate nucleus
Homo sapiens, Harmonizome dataset TISSUES Curated Tissue Protein Expression Evidence Scores

One of the centrally-located portions of the brain affected by Huntington's Disease. Speech and swallowing problems arise when this region and another region called the putamen are affected. (BRENDA Tissue and Enzyme Source Ontology, BTO_0000211)

Set type: tissue
Association: protein-tissue associations by integrating evidence from manual literature curation
Measurement: association by literature curation

Genes (115):
ACSF2, AIDA, AIFM3, ALDH7A1, AP1S1, APBB1, ARHGEF33, ARL8A, BTN2A2, C1orf35, C1QTNF5, CACNG4, CCDC77, CFAP52, CHN2, CHP2, CLEC18A, COPZ1, CWF19L1, CYB561, CYP2G1P, CYP46A1, DEAF1, DNALI1, ECEL1,
EHHADH, ENO2, EPOR, EVI2A, FARS2, FDXR, FOXRED1, GDPD2, GLTP, GNA14, GRID1, H3C1, H3C10, H3C11, H3C12, H3C2, H3C3, H3C4, H3C6, H3C7, H3C8, HAP1, HARS1, HEBP1, HMBOX1,
HOXA10, HOXD1, HS3ST5, HTT, IMP4, JAKMIP1, KCNIP3, KCTD1, LAMP5, MAPK10, MCAT, METTL24, MFRP, MRFAP1, MRPL10, NDEL1, NFIC, NME9, NR2E1, NYAP1, P2RY13, PCCB, PEX10, PNKD, PNPLA5,
PPFIA2, PRCC, PRPF40B, PSMC6, PTGES3, PTGS1, RAB4A, RALB, RAP2C, REM1, RERG, RGS14, RLBP1, RUNDC3A, S100A1, S1PR3, SCG2, SCP2, SEC22B, SIRPB1, SLC14A1, SLC22A1, SLC25A12, SLC4A8, SMOC1,
SPOCK3, SQSTM1, SRSF2, STMN4, THEMIS, TMEM128, TMEM165, TOB1, TSNAX, TSPAN14, TUBA8, UBE2G1, USP39, YWHAE, ZNF133
